microRNA set: Glycerolipid metabolism
Species: Mus musculus
Database: miEAA, KEGG mature

microRNAs (105):
- mmu-miR-105
- mmu-miR-10a-5p
- mmu-miR-10b-5p
- mmu-miR-1195
- mmu-miR-1199-5p
- mmu-miR-124-3p
- mmu-miR-126a-5p
- mmu-miR-129-1-3p
- mmu-miR-129-2-3p
- mmu-miR-129-5p
- mmu-miR-138-5p
- mmu-miR-149-5p
- mmu-miR-150-5p
- mmu-miR-155-5p
- mmu-miR-15a-5p
- mmu-miR-16-5p
- mmu-miR-17-5p
- mmu-miR-181a-5p
- mmu-miR-1843a-5p
- mmu-miR-1843b-5p
- mmu-miR-185-5p
- mmu-miR-1894-5p
- mmu-miR-1896
- mmu-miR-1903
- mmu-miR-1938
- mmu-miR-193a-3p
- mmu-miR-193b-3p
- mmu-miR-199a-5p
- mmu-miR-19b-3p
- mmu-miR-207
- mmu-miR-24-3p
- mmu-miR-26a-5p
- mmu-miR-291a-3p
- mmu-miR-294-3p
- mmu-miR-295-3p
- mmu-miR-297a-5p
- mmu-miR-298-5p
- mmu-miR-29a-3p
- mmu-miR-301b-3p
- mmu-miR-302a-3p
- mmu-miR-302b-3p
- mmu-miR-302d-3p
- mmu-miR-3057-5p
- mmu-miR-3064-5p
- mmu-miR-3066-5p
- mmu-miR-3082-5p
- mmu-miR-3085-3p
- mmu-miR-3089-5p
- mmu-miR-3097-5p
- mmu-miR-3110-5p
- mmu-miR-324-3p
- mmu-miR-335-5p
- mmu-miR-339-5p
- mmu-miR-340-5p
- mmu-miR-342-3p
- mmu-miR-343
- mmu-miR-3470a
- mmu-miR-3471
- mmu-miR-3473a
- mmu-miR-34b-5p
- mmu-miR-362-5p
- mmu-miR-375-3p
- mmu-miR-376c-3p
- mmu-miR-377-3p
- mmu-miR-409-5p
- mmu-miR-425-5p
- mmu-miR-434-3p
- mmu-miR-453
- mmu-miR-466b-3p
- mmu-miR-466c-3p
- mmu-miR-466d-5p
- mmu-miR-466h-3p
- mmu-miR-466i-5p
- mmu-miR-466k
- mmu-miR-466l-3p
- mmu-miR-466l-5p
- mmu-miR-466p-3p
- mmu-miR-467b-5p
- mmu-miR-501-5p
- mmu-miR-5103
- mmu-miR-5123
- mmu-miR-5125
- mmu-miR-5127
- mmu-miR-546
- mmu-miR-592-5p
- mmu-miR-665-3p
- mmu-miR-669h-3p
- mmu-miR-669k-3p
- mmu-miR-669n
- mmu-miR-688
- mmu-miR-706
- mmu-miR-709
- mmu-miR-712-5p
- mmu-miR-741-3p
- mmu-miR-758-3p
- mmu-miR-764-3p
- mmu-miR-7a-5p
- mmu-miR-7b-5p
- mmu-miR-804
- mmu-miR-871-5p
- mmu-miR-875-3p
- mmu-miR-876-5p
- mmu-miR-878-3p
- mmu-miR-882
- mmu-miR-9-5p
